Organism: Homo sapiens
Source: SignatureDB (Staudt laboratory)

Genes (4592):
A2M, AAAS, AAK1, AARS1, AARS2, AASDH, AASS, ABCA1, ABCA10, ABCA5, ABCA7, ABCA9, ABCB11, ABCB4, ABCB5, ABCC11, ABCC2, ABCC5, ABCD2, ABCD4, ABCE1, ABCG1, ABHD10, ABHD14A, ABHD15, ABHD16A, ABHD3, ABI2, ABL1, ABL2, ABLIM1, ABT1, ABTB2, ACAA1, ACAA2, ACAD9, ACADM, ACADSB, ACAP1, ACAP2, ACAP3, ACAT2, ACBD4, ACBD5, ASIC2, ACD, ACIN1, ACLY, SDHAF3, ACO1, ACO2, ACOT12, ACOT7, ACP1, ACP2, ACSF2, ACSL1, ACSL3, ACSL4, ACSM1, ACTB, ACTN4, ACTR10, ACTR1A, ACTR2, ACTR3, ACTR5, ACTR6, ACVR1C, ACVR2A, ACY3, ADAM21, ADAM28, ADAM29, ADAMDEC1, ADAMTS16, ADAMTS18, ADAMTS19, ADAMTSL4, ADAR, ADARB1, ADAT2, AZIN2, COQ8A, ADD1, ADIPOR2, ADM, ADNP, ADNP2, ADORA2A, ADORA3, ADPRH, ADRB1, ADRB2, ADRM1, ADSL, AFAP1L2, AFF1, AFF3, AFP, AGA, AGBL5, AGFG1, AGMO, AGPAT1, AGPAT5, GPAT4, AGTPBP1, PHYKPL, AHCY, AHCYL2, AHR, AHSA1, AHSA2P, AICDA, AIFM1, CRYBG1, AIM2, AIMP1, AIP, AIPL1, AK3, AKAP10, AKAP11, AKAP12, AKAP13, AKAP17A, AKAP4, AKAP5, AKAP6, AKAP9, AKNA, AKR1A1, AKT1S1, ALB, ALCAM, ALDH16A1, ALDH1A3, ALDH2, ALDH4A1, ALDH7A1, ALDOA, ALG14, ALG5, ALG8, ALK, ALOX5, ALOX5AP, ALOXE3, ALPK3, ALS2, CARF, AMACR, AMBRA1, AMD1, AMDHD1, AMFR, JAML, AMMECR1L, AMOTL1, AMPD3, AMZ2, AMZ2P1, ANAPC1, ANAPC10, ANAPC13, ANAPC4, ANG, ANGPT2, ANK1, ANKHD1, ANKMY2, ANKRD10, ANKRD11, ANKRD12, ANKRD13A, ANKRD13B, ANKRD16, ANKRD17, ANKRD19P, ANKRD23, SLF1, ANKRD37, ANKRD40, SOWAHA, ANKRD53, ANKS3, ANLN, ANO5, ANP32A, ANP32B, ANP32E, ANXA11, ANXA9, AOAH, AP1G1, AP1G2, AP1S2, AP1S3, AP2A2, AP2B1, AP2M1, AP3M1, AP3S2, AP4B1, APBB1IP, APBB2, APH1A, API5, APIP, APLP2, APOBEC3H, APOL5, APOL6, APOM, APOO, APPBP2, APPL1, APTX, AQP10, ARAF, ARCN1, ARF3, ARF4, ARF6, ARFGEF2, ARGLU1, ARHGAP1, ARHGAP10, ARHGAP11A, ARHGAP15, ARHGAP17, ARHGAP19, ARHGAP21, ARHGAP24, ARHGAP25, ARHGAP26, ARHGAP27, ARHGAP4, ARHGAP44, ARHGAP5, ARHGDIB, ARHGEF1, ARHGEF12, ARHGEF2, ARHGEF7, ARID1A, ARID2, ARID3A, ARID3B, ARID4B, ARID5A, ARIH1, ARL1, ARL11, ARL13B, ARL2, ARL2BP, ARL3, ARL4D, ARL5A, ARL5B, ARL6IP1, ARL6IP5, ARL6IP6, ARMC1, ARMC5, ARMC8, ARMCX3, ARMCX6, BMAL1, ARPC2, ARPC5, ARPC5L, ACTRT3, ARRB2, ARRDC3, ARSB, ARSI, ARV1, ARX, ASB6, ASF1B, ASNS, ASNSD1, ASPA, ASPDH, ASPH, ASPHD2, ASPM, ASTL, ASXL1, ATAD1, ATAD2, ATE1, ATF4, ATF6, ATF7, ATF7IP, ATG12, ATG13, ATG16L1, ATG16L2, ATG3, ATG4C, ATM, ATP10A, ATP10D, ATP11B, ATP1B1, ATP1B3, ATP2A2, ATP2A3, ATP2B1, ATP5F1B, ATP5MC2, ATP5MC3, ATP5PF, ATP5MG, ATP6AP1L, ATP6AP2, ATP6V0A1, ATP6V0B, ATP6V0D1, ATP6V0E1, ATP6V0E2, ATP6V1A, ATP6V1E1, ATP6V1G2, ATP6V1G3, ATP6V1H, ATP5IF1, ATXN1, ATXN7, AVL9, AXIN1, AZI2, AZIN1, B2M, B3GALNT2, B3GALT2, B3GAT2, B4GALT5, B9D2, BACH1, BACH2, BAG2, BAG6, BAIAP2L1, BANK1, BANP, BARD1, BARX1, BASP1, BATF, BAZ1A, BAZ1B, BBS4, BBX, BCAP31, BCAR3, BCCIP, BCKDHB, BCL11A, BCL2, BCL2A1, BCL2L11, BCL2L13, BCL6, BCL7A, BCL9, BCOR, BCORP1, BDH1, BEND4, BHLHE41, BIK, BIRC2, BIRC3, BLCAP, BLK, BLNK, BLOC1S1, BLOC1S2, BLOC1S3, BLVRA, BLZF1, BMP2, BMP2K, BMP6, BMPR1A, BMPR2, BNC1, BNIP1, BNIP2, BNIP3L, BNIPL, BOD1, BOK, BOLA3, BPGM, BPHL, BPNT1, BRAP, BRCA2, BRD2, BRD7, BRD8, BRDT, BABAM2, BRI3BP, BRIP1, BRIX1, BRPF1, BRWD1, BRWD3, BSND, BTBD10, ABTB3, BTBD3, BTD, BTF3L4, BTG1, BTG2, BTG3, BTK, BTN2A3P, BTRC, BUB3, BUD13, BYSL, TSPOAP1, BZW1, BZW2, SKIDA1, POU2AF2, NKAPD1, MSANTD2, C11orf65, TMEM52B, LINC01465, COX14, CFAP54, KICS2, LINC00477, CCDC184, SMCO3, RGCC, TEX26, FAM216B, LINC01599, NUTM1, CMC2, CEP20, RMI2, HDIP1, MTNAP1, MIR22HG, SWSAP1, SMIM7, ACTMAP, WDR83OS, REX1BD, SMG9, C1D, C1QBP, C1QL1, C1QL4, C1RL, C2CD3, C2CD4A, WDCP, TSLIG2, CLHC1, KANSL1L, C2orf69, FAM228A, AKAP19, DIPK2A, CFAP20DC, ZGRF1, ABHD18, ARLN, STPG2, PRR27, TRAPPC11, TMA16, C4orf46, C5orf24, NADK2, SETD9, CREBRF, TRAPPC13, MRNIP, RIMOC1, ZBED8, LINC00336, PPP1R35, CYREN, FMC1, CPED1, SAMTOR, TEX47, PKD1L1-AS1, FAM220A, ERCC6L2, SPATA31G1, CAB39, CABIN1, CABYR, CACNB1, CACNG2, CACNG4, CAD, CADM1, CADPS, CAGE1, CALM1, CALM2, CALM3, CALR, CALU, CAMK1G, CAMK2D, CAMKV, CAMP, CAMTA1, CAND1, CAP1, CAP2, CAPN6, CAPN7, CAPRIN1, CAPRIN2, CAPS2, CAPZA1, CARD18, CARD6, CARD8, CARHSP1, NAXD, DNAI7, GOLM2, KNL1, CASK, CASP8, CASP8AP2, CASR, CATSPER2, MICU1, CBFA2T2, CBL, CBLL1, CBR4, CBX3, CBX4, CBX5, CBX8, CC2D1B, KYAT3, CCDC102A, CFAP36, TEKTL1, CCDC107, MCUB, CFAP53, CCDC112, VMA22, CCDC117, CCDC13, VPS50, CCDC138, CCDC148, ODAD3, CFAP45, CCDC28A, CCDC28B, CEP83, CCDC43, CEP95, CCDC47, NSRP1, CCDC6, BICDL1, CCDC66, CCDC69, TRMT13, CCDC77, TERB1, CCDC81, CCDC82, CCDC85B, CCDC88A, CCDC90B, CCDC92, CCDC97, SPDL1, CCHCR1, CCL7, CCNB1IP1, CCND2, CCND3, CCNDBP1, CCNE2, CCNG2, CCNI, CCNJ, CCNK, CCNL1, CCNT1, CCNT2, CCPG1, CCR6, ACKR4, CCT2, CCT4, CCT8, CD163, CD163L1, CD164, CD180, CD1C, CD22, CD244, CD274, CD28, CD2AP, CD2BP2, CD302, CD37, CD38, POLR1G, CD44, CD47, CD48, CD53, CD55, CD59, CD5L, CD63, CD69, CD72, CD74, CD80, CD82, CD83, CD84, CD86, CD96, CD99, CD99L2, CDC14A, CDC25C, CDC37L1, CDC40, CDC42EP5, CDC45, CDCA2, CDCA3, CDCA4, CDCA7, CDCA7L, CDH19, CDH2, CDH3, CDH4, CDIPT, CDK13, CDK14, CDK17, CDK19, CDK2AP1, CDK4, CDK5R1, CDK5RAP2, CDK6, CDK7, CDK8, CDK9, CDKL3, CDKN1B, CDKN2A, CDKN2C, CDON, CDR2, CDT1, CDV3, CDY1B, CDY2A, CDYL, CDYL2, CEACAM1, CEACAM21, CEBPG, CEBPZ, CELF2, CELF4, CELF6, CENPA, CENPBD1P, CENPC, CENPE, CENPF, CENPN, CEP135, CEP350, CEP57, CEP97, CFL2, CFLAR, CGA, CGGBP1, CHAC2, CHAF1B, CHCHD4, CHCHD5, CHD1, CHD2, CHD3, CHD4, CHEK1, CHERP, CHFR, CHGB, CHKA, CHM, CHML, CHMP2A, CHMP4C, CHMP7, CHN2, CHORDC1, CHRNA2, CHRNA4, CHRNA6, CHRNA9, CHST11, CHST2, CHST3, CHST7, CHTF8, CHUK, CHURC1, CIITA, UTP4, CISH, CITED1, CITED2, CITED4, CKB, CKLF, CKS2, CLASP1, CLCC1, CLCF1, CLCN3, CLCN4, CLCN7, CLDN11, CLDN18, CLEC12B, CLEC2A, CLEC2B, CLEC2D, CLEC3A, CLEC7A, CLECL1, CLIC1, CLIC4, CLIC5, CLIC6, CLINT1, CLIP4, CLK1, CLMN, CLN5, CLOCK, CLPP, CLRN3, CLSTN1, CLSTN3, CLTC, CLU, CLVS1, CMAS, CMPK2, CMTM6, CMYA5, CNBP, CNDP2, CNIH1, CNKSR1, CNKSR2, CNN2, CNOT1, CNOT2, CNOT8, CNP, CNPY3, CNTD1, CNTN4, CNTN5, CNTNAP4, COG2, COG3, COG4, COG7, COL19A1, COL3A1, COL4A2, COL9A2, COMMD3, COMMD6, COPA, COPE, COPS2, COPS4, COPS5, COPS6, COPS7A, COPS7B, COQ3, COQ4, COQ5, CORO1B, CORO2A, CORO7, COTL1, COX17, COX8A, CCP110, CPB2, CPD, CPE, CPEB2, CPEB3, CPLX4, CPM, CPNE3, CPSF2, CPSF6, CPSF7, CPVL, CPXCR1, CR2, CRADD, CRB1, CREB1, CREB5, CREBL2, CREBZF, CREM, CRHR1, CRIP3, CRIPT, CRK, CRLF1, CRLF3, CRNKL1, CRY1, CRYAA, CRYGS, CS, CSAD, CSDE1, CSE1L, CSF1, CSF2RA, CSMD2, CSNK1A1, CSNK1E, CSNK1G3, CSNK2A2, KAT14, CSTF1, CSTF2T, CTBP1, CTBP2, CTBS, CTCF, CTDSP1, CTDSP2, CTNNA1, CTNNA3, CTNNB1, CTNND1, CTNS, CTR9, CTSA, CTSC, CTSV, CTSS, CTSW, CTTN, CTTNBP2, CTTNBP2NL, CTXN1, CUL3, CUX2, CWC25, CWC27, CXCL1, CXCL11, CXCL9, CXCR1, CXCR4, CXCR5, ACKR3, CXorf58, CXXC1, CXXC4, CXXC5, CYB5B, CYB5D1, CYB5R4, CYB561A3, CYBB, CYFIP2, ZFTRAF1, CYLD, CYP11A1, CYP20A1, CYP26C1, CYP27B1, CYP2D6, CYP2R1, CYP51A1, CYSLTR1, CYTH2, CYTH3, CYTIP, NSG1, DACH1, DACT1, DAD1, DAPK3, DAPP1, DARS1, DAXX, DBF4, DBF4B, DBNDD1, DBP, DCAF12, DCAF12L1, DCAF13, DCAF5, DCAF7, DCHS2, DCK, DCLK2, DCLRE1A, DCLRE1B, DCLRE1C, DCN, DCP1A, DCP1B, DCP2, DCPS, DCTD, DCTN4, DCTN5, DCTN6, DCUN1D1, DCX, DDB2, DDI1, DDI2, DDIT3, DDIT4, DDX1, DDX10, DDX19B, DDX21, DDX23, DDX3X, DDX42, DDX46, DDX49, DDX5, DDX52, DDX55, DDX6, DECR1, DEF6, DEGS1, DEK, DENND1B, DENND2D, DENND3, DENND4A, DENND4C, DENND5B, DEPDC1B, DEPDC5, DERA, DERL3, DFFA, ESS2, DGKA, DGKD, DGKZ, DGUOK, DHCR7, DHDDS, DHPS, DHRS11, DHRS13, DHRS9, DHX33, DHX38, DHX40, DHX8, DIAPH1, DIAPH3, DIDO1, DIMT1, DIP2B, SLC49A4, DIS3L, DKK3, DKK4, DLAT, DLD, DLG1, DLGAP4, DLGAP5, DMPK, DMTF1, DNAH11, DNAH3, DNAH5, DNAJB12, DNAJB4, DNAJB6, DNAJB9, DNAJC10, DNAJC15, DNAJC21, DNAJC22, DNAJC7, DNAJC8, DNAJC9, DNASE1, DNASE1L3, DNER, DNM1L, DNM2, DNMT1, DNTT, DOCK2, DOCK5, DOCK8, DOHH, DOK1, DOK3, DONSON, DPF1, DPF2, DPH2, DPH5, DPM2, DPP8, DPP9, DPY19L4, DPYSL2, DR1, DRAM1, DRD3, DRG2, DSE, DSG3, DSTN, DSTYK, DTL, DTNBP1, DTWD1, DUSP1, DUSP10, DUSP2, DUSP23, DUSP4, DUSP5, DUSP6, DUSP7, DVL2, DYNC1I2, DYNC2LI1, DYNLL2, DYNLT1, DYRK1A, DYRK1B, DYRK2, DYRK3, DZIP3, E2F3, E2F4, E2F7, EAF1, EAF2, EBF1, ECE1, ECE2, ECEL1, ECHDC1, ECM2, EDEM1, EDN1, EED, EEF1A1, EEF2K, EEFSEC, EFCAB7, MICU2, EFHC1, EFNA4, EFNA5, EFNB2, EGLN2, EGLN3, EGR1, EGR2, EGR3, EHD4, EHHADH, EHMT1, EID2, EIF1, EIF1AD, EIF1AX, EIF1AY, EIF2A, EIF2B1, EIF2B3, EIF2D, EIF2S1, EIF2S2, EIF2S3, EIF3A, EIF3B, EIF3E, EIF3F, EIF3G, EIF3H, EIF4A2, EIF4B, EIF4E, EIF4EBP2, EIF4ENIF1, EIF5, EIF5A, EIF5B, ELAC2, ELAVL3, ELF1, ELK3, ELK4, ELL, ELL2, ELL3, ELMO1, ELMOD1, ELMOD2, ELN, ELOVL4, ELP2, ELP3, EMCN, EMID1, EML1, EML3, EML4, EML5, EMP3, EMX2, ENC1, ENDOU, ENO2, ENO3, ENOPH1, ENOX2, ENPP1, ENPP2, ENPP3, ENSA, ENTHD1, ENTPD1, ENTPD4, ENTPD5, ENY2, EOMES, EP300, EPB41L3, EPC1, EPHA3, EPHA7, EPM2A, EPM2AIP1, EPN2, EPS15, EPS15L1, EPSTI1, SELENOI, ERAL1, ERAP2, ERBIN, ERBB3, ERCC2, ERCC3, ERCC4, ERCC5, ERGIC2, ERGIC3, ERH, ERMP1, ERP29, ERRFI1, ESAM, ESCO2, ESR1, ESR2, ESRP2, ESYT1, ETAA1, ETF1, ETFDH, ETHE1, ETNK1, ETS1, ETV3L, ETV6, EVI2A, EVI2B, EVI5L, EVL, EWSR1, EXD1, EXOSC1, EXOSC2, EXOSC8, EXOSC9, EXT1, EYA3, EZR, F11R, F12, F2R, FAAH, FABP2, FABP5, FADD, FADS1, FAF1, FAF2, FCMR, UBALD1, UBALD2, EEIG2, VCF1, FAM107A, PHETA2, FAM111A, PCED1B, SIRAL1, HYCC1, HYCC2, NIBAN3, FAM133B, TIMCC, FAM13A, ALKAL2, SHISAL2A, FAM171B, TOGARAM1, MINDY4, CCSER2, ERICH6, MCRIP2, TAFA2, FAM20A, FAM20B, FAM24B, FAM32A, COX20, PIEZO2, FAM3C, STRIP1, FAM43A, TENT5A, TENT5D, SUPT20H, FAM53B, FAM53C, MTFR1L, NXPE1, SINHCAF, PIMREG, RIPOR1, TMEM255A, GARIN4, MIGA1, FAM76A, FAM76B, RMDN1, SACK1F, FAM91A1, TSLIG3A, FAM9C, FANCB, FANCC, FANCE, FANCF, FANCG, FANCI, FANCL, FANCM, FANK1, FAP, FARP1, FARS2, FARSB, FAS, FASN, FASTKD1, FASTKD2, FAT1, FATE1, FBXL15, FBXL16, FBXL17, FBXL20, FBXL5, FBXL7, FBXO11, FBXO15, FBXO22, FBXO24, FBXO27, FBXO28, FBXO30, FBXO31, FBXO36, FBXO40, FBXO48, FBXO5, FBXO7, FBXO8, FBXO9, FBXW11, FBXW4, FBXW7, FCHSD2, FCRL1, FCRL2, FCRL3, FCRL4, FCRLA, FECH, FEM1A, FEM1B, FEM1C, FER, FERMT2, FEZ2, FFAR1, FFAR2, FGD6, FGF11, FGF13, FGF3, FGF8, FGFR1OP2, FGFRL1, FH, FHL2, FIBP, FIGNL1, FIP1L1, FKBP10, FKBP11, FKBP14, FKBP2, FKBP3, FKBP4, FKBP7, FKBPL, FKRP, FLAD1, FLCN, FLI1, FLJ16124, FLJ32063, FLJ35409, CCDC71L, ERVFC1-1, FLJ44006, FLJ46347, FLJ46365, FLJ90680, FLOT2, FLYWCH1, FMNL1, FMNL3, FMO4, FMOD, FMR1, FNBP1L, FNBP4, FNDC1, FNDC3A, FNIP1, FNTB, FOS, FOSB, FOSL1, FOXB1, FOXC1, FOXD3, FOXF2, FOXM1, FOXN2, FOXO1, FOXP1, FOXP2, FOXRED1, FOXRED2, FRG1, FRMD8, FRS2, FRZB, FSTL1, FSTL5, FTH1, FTSJ1, MRM2, CMTR2, FUBP1, FUCA1, FUCA2, FCSK, FUNDC1, FUNDC2, FUS, POFUT3, POFUT4, FUT4, FUZ, FXR1, FXR2, FYN, FYTTD1, FZD10, FZD2, FZD3, FZD4, FZD8, FZD9, G2E3, G3BP1, G6PC2, G6PD, GAB2, GABARAP, GABBR1, GABPA, GABPB1, GABPB2, GABRA1, GAD2, GADD45A, GADD45B, GADD45G, GADL1, GAL3ST4, GALE, GALK2, GALNS, GALNT11, GALNT13, GALNT4, GALNT7, GALR1, GAN, GANC, GAPT, GAR1, GARS1, GAS2, GAS7, GATAD2B, GATC, CASTOR1, GBA1, GBE1, GBF1, GCA, GCC2, GCSAM, GCLC, GCLM, GCNT1, GDA, GDF11, GDF7, GDI2, GDPD2, GDPD5, GGA1, GGN, GGNBP2, GGPS1, GHITM, GHSR, GIGYF1, GIN1, GIPR, GIT2, GLI1, GLIPR1, GLRA3, GLRX, GLRX2, GLS, GLT1D1, GLT8D1, GLTP, GLUL, GLYATL2, GLYCTK, GMDS, GMIP, GMPPA, GMPR, GNA13, GNAI3, GNAQ, GNAS, GNAT1, GNAT2, GNB1, GNB2, GNB5, GNG2, GNG3, GNPAT, GNPNAT1, GNPTAB, GNS, GOLGA1, GOLGA3, GOLGA4, GOLGB1, GOLPH3, GORASP2, GOSR2, GOT1, GOT2, GP6, GPAM, GPANK1, GPATCH2, GPATCH4, GPBP1, GPCPD1, GPD2, GPHN, GPM6B, GPN2, GPN3, GPR107, ADGRF1, ADGRG5, GPR132, GPR151, GPR160, GPR162, GPR176, GPR18, ACKR5, GPR22, GPR34, GPR65, GPR75, GPR82, GPR85, GPRC6A, GPT2, GPX8, GRAP2, GRB2, GRHL2, GRIA1, GRIK2, GRIN1, GRIN2B, GRIPAP1, GRK5, GRK6, GRM1, GRPEL2, GRWD1, GSC, GSC2, GSDMC, GSK3A, GSK3B, GSN, GSPT1, GSPT2, GSTO1, GSTO2, GSTP1, GTF2A1, GTF2A2, GTF2B, GTF2E2, GTF2F1, GTF2H1, GTF2I, GTF3A, GTF3C2, GTF3C3, GTF3C5, GTPBP1, GTSE1, GTSF1, GUCY1B2, GUCY2F, GUF1, GUK1, GYPC, H1-0, H1-10, H2AJ, H2AZ2, H2AX, H2AZ1, H3-3A, H3-3B, HACE1, HACL1, HADH, HAND2, HAPLN1, HARS2, HAUS2, HAX1, LAMTOR5, HCCS, HCN1, HCN4, HDAC9, HDDC3, HDGFL2, HDHD2, HECA, HECTD2, HELB, HELLS, HEMGN, HEPACAM2, HERC1, HERC3, HERC4, HERC5, HERC6, HERPUD1, HES1, HES3, HES5, HESX1, HEXA, HEXD, HEXIM1, HEXIM2, HEY1, HGS, HHEX, HHIP, ANKRD13C-DT, SLC71A2, HIBCH, HIF1A, HIF1AN, HIP1, HIP1R, HIPK1, HIPK3, HIRIP3, H1-1, H1-5, H1-2, H1-3, H1-4, H2AC4, H2AC6, H2AC7, H2AC8, H2AC11, H2AC12, H2AC14, H2AC16, H2BC3, H2BC4, H2BC5, H2BC6, H2BC7, H2BC8, H2BC9, H2BC10, H2BC11, H2BC12, H2BC17, H3C1, H3C2, H3C3, H3C4, H3C6, H3C7, H3C8, H3C10, H3C11, H3C12, H4C1, H4C2, H4C3, H4C4, H4C5, H4C6, H4C8, H4C11, H4C12, H4C13, H2AC18, H2AC21, H2AC20, H2BC21, H2BC26, H4C16, HIVEP1, HIVEP2, HK2, HKDC1, HLA-DMA, HLA-DOB, HLX, HMG20A, HMGB1, HMGB2, HMGCS1, HMGN2, HMGN4, HMGXB4, HMMR, HMOX2, JPT1, HNRNPA1, HNRNPA1L2, HNRNPA2B1, HNRNPA3, HNRNPC, HNRNPD, HNRNPH1, HNRNPH3, HNRNPL, HNRNPR, HNRNPU, HNRNPUL1, HNRNPDL, HNRNPLL, HOMER1, HOOK3, HOXA1, HOXA11, HOXA13, HOXA5, HOXA7, HOXB5, HOXB7, HOXD1, HOXD11, HOXD12, HP1BP3, HPS3, HPS5, HPSE2, HRH1, HRK, RIDA, HS2ST1, HS3ST3B1, HSBP1, HSCB, HSD11B1, HSD17B12, HSD17B4, HSH2D, HSP90AA2P, HSP90AB1, HSPA13, HSPA1B, HSPA2, HSPA5, HSPA6, HSPA8, HSPA9, HSPBAP1, LGALSL, HSPD1, HSPE1, HSPH1, HTR3A, HTR3B, HTR7, HTT, HUS1, HVCN1, IARS1, IARS2, ICA1L, ICAM1, CILK1, ICOSLG, ID2, ID3, ID4, IDE, IDH1, IDH3B, IDI1, IDS, IER2, IER5, IFI16, IFIT1, IFIT3, IFNA14, IFNA5, IFNAR1, IFNAR2, IFNE, IFNG, IFNGR1, IFNGR2, IFT122, IFT172, IFT52, IFT57, IFT74, IFT81, IGFBPL1, IGFL1, JCHAIN, IGLON5, IGSF10, IGSF3, IGSF6, IKBIP, IKBKG, IKZF1, IKZF2, IKZF3, IL10RA, IL10RB, IL12A, IL12RB1, IL13RA1, IL16, IL17C, IL17F, IL2, IL21R, IL22RA2, IL23A, IFNLR1, IL2RG, IL3RA, IL4I1, IL6R, IL7, IL7R, ILF2, ILF3, IMMP2L, IMP3, IMP4, IMPDH2, INA, ING1, ING2, ING3, ING4, INHBC, INO80, INO80D, INPP1, INPP5D, INS, INSIG2, INSL6, INTS4, INTS6, IPMK, IPO11, IPO9, IPPK, DRC11, IQGAP2, IQSEC1, IREB2, IRF2BP1, IRF2BP2, IRF4, IRF7, IRF8, IRGQ, IRS1, IRX1, IRX2, IRX4, ISCU, ISG20, ISG20L2, ISY1, ITFG2, ITGA4, ITGA6, ITGAM, ITGB1, ITGB3BP, ITGBL1, ITIH1, ITIH6, ITM2B, ITPKB, ITPR1, ITPRIP, ITPRIPL1, IWS1, JAG1, JAK3, JAM2, JARID2, JAZF1, JDP2, JMJD1C, KDM8, JMJD6, JOSD2, JPH4, JUN, JUND, KAAG1, KARS1, KAT5, KATNAL1, KATNB1, KAZALD1, KBTBD11, KBTBD2, KBTBD3, KLHL40, KBTBD8, KCNC2, KCNC3, KCNH1, KCNH2, KCNH3, KCNH5, KCNIP4, KCNJ1, KCNJ16, KCNJ4, KCNK1, KCNK13, KCNK4, KCNK9, KCNMB2, KCNN3, KCNQ5, KCTD12, KCTD15, KCTD7, KCTD9, POGLUT3, KDM2A, KDM2B, KDM3A, KDM4A, KDM4C, KDM4D, KDM5A, KDM6A, KDR, KEAP1, KEL, KHNYN, KHSRP, TMEM94, WASHC5, MARF1, EFCAB14, C2CD5, KIAA0586, UFL1, KIAA0825, MATCAP2, KHDC4, TMEM131L, WASHC4, ATOSA, VIRMA, CIP2A, CEP44, LNPK, MSANTD4, SLC60A2, CCAR2, BRD10, KIF18A, KIF20A, KIF25, KIF27, KIF2A, KIF5B, KIF9, KIFC1, KIN, KIRREL3, KLC4, KLF10, KLF12, KLF14, KLF16, KLF6, KLF9, KLHDC10, KLHDC2, KLHL14, KLHL18, KLHL2, KLHL20, KLHL21, KLHL24, KLHL3, KLHL31, KLHL35, KLHL4, KLHL5, KLHL6, KLHL9, KLRA1P, KLRG1, KMO, KNDC1, KNTC1, KPNB1, KREMEN1, KRR1, KRT10, KRT76, KTN1, L3MBTL1, L3MBTL3, AFG1L, LACTB, LACTB2, LAGE3, LAMA3, LAMA5, LAMB2, LAMC1, LAMC3, LAMP3, LAMTOR1, LANCL1, LAP3, LAPTM4A, LAPTM4B, LAPTM5, LARGE1, LARP1, LARP4, LARP4B, LARP7, LASP1, CERS2, LAT2, LBH, LBR, LCE1E, LCE3A, LCK, LCLAT1, LCOR, LCP1, LDHB, LDLR, RTL6, LEF1, LEFTY1, LENEP, LENG1, LENG9, LEPR, P3H1, P3H4, LETM1, LETM2, LGALS1, LGALS3, LGALS4, LGSN, LHFPL1, LHX2, LHX3, LIG3, LIG4, LILRB3, LIMD1, LIMD2, LIN28B, LIN9, LINS1, LIPT1, LIX1L, LLGL1, LMAN1, LMBRD2, LMNB1, LMNB2, LMO1, LMO2, LMO4, LMO7, LNPEP, LNX2, LOC153684, LOC221442, BASP1-AS1, LOC399900, LOC400965, LOC441087, LOC613206, BORCS5, LONP1, LONP2, LONRF1, LORICRIN, LOXL2, LPP, PLPPR3, LPXN, LRCH1, LRCH3, PIDD1, LRFN5, LRIG2, LRIG3, LRIT1, IRAG2, LRP3, LRP4, LRP6, LRPPRC, LRR1, LRRC24, LRRC28, LRRC41, LRRC42, DRC3, LRRC49, DNAAF1, DNAAF11, LRRC8C, LRRC8D, LRRCC1, LRRIQ3, LRRTM4, LSAMP, LSG1, LSM1, LSM14A, LSM14B, LSM4, LSM5, NAA38, LSR, LST1, LTA, LTA4H, LTB, LTBP2, LTN1, LUC7L2, LXN, LY6G6E, LY6H, LY86, LY96, LYL1, LYN, LYPD5, LYPLA1, LYPLA2, LYSMD2, LYZ, LZTR1, MAB21L1, MACF1, MAD2L1BP, MADD, MAEA, MAEL, MAF, MAFB, MAFF, MAFK, MAGEB4, MAGED2, MAGEE1, MAGEF1, MAGIX, MAGOH, MAGOHB, MAK16, MALL, MALT1, MAN1A1, MAN1A2, MAN2A1, MAN2B1, MAN2C1, MANBA, MANEA, MANF, MANSC1, MAP1A, MAP1LC3B, MAP2K5, MAP2K6, MAP2K7, MAP3K11, MAP3K13, MAP3K3, MAP3K4, MAP3K5, MAP3K7, MAP3K8, MAP3K9, MAP4K5, MAP7D1, MAP9, MAPK1, MAPK10, MAPK6, MAPKAPK2, MAPKAPK3, MAPKBP1, MAPRE2, MAPT, MARCHF10, MARCHF7, MARCHF8, MARCKS, MARK1, MAT2A, MAT2B, MATN3, MATN4, MATR3, MAZ, MBD4, MBD6, MBIP, MBNL1, MBNL2, MBNL3, MBOAT2, MBP, MBTPS1, MBTPS2, MCAT, MCC, MCCC1, MCL1, MCM3, MCM5, MCM8, MCOLN1, MCTP2, MDC1, MDFIC, MDH1, MDH1B, MDH2, MDM2, MDM4, ME2, MED1, MED12, MED13, MED13L, MED14, MED15, MED18, MED19, MED21, MED23, MED25, MED26, MED28, MED29, MED30, MED4, MEF2A, MEF2C, MEF2D, MEIS1, MEIS2, MEPCE, MERTK, MESD, METAP2, METRN, METTL14, METTL15, METTL17, ETFBKMT, EEF1AKMT3, METTL3, TMT1A, MEX3C, MFAP1, MFAP3, MFN1, MFNG, SLC75A1, MFSD11, MFSD8, MGAT2, MGAT3, MGAT4A, MGAT5, MGAT5B, NIM1K, MGC45800, OGA, MGMT, MGRN1, MIB1, MID1IP1, MID2, MIDN, MIER1, MIF, MIPOL1, MITF, MKI67, MKKS, MKRN1, MLEC, CENPU, MLH1, MLKL, KMT2A, KMT2D, MLL4, KMT2E, MLLT11, MLLT3, MMAA, MMACHC, MMD, MMP1, MMP12, MMP15, MMP16, MMP19, MMP20, MMP26, MMP9, MNAT1, MND1, MNS1, MNT, MOAP1, MOB1A, MOB4, MOBP, MOCOS, MON2, MORC3, MORF4L1, MORF4L2, MOSPD2, MOV10, MOXD1, MPDU1, MPDZ, MPHOSPH8, MPND, MPP3, PALS1, MPPE1, MPPED2, MPST, MPV17L2, MPZL1, MPZL3, MRFAP1, MRPL1, MRPL13, MRPL16, MRPL18, MRPL22, MRPL24, MRPL30, MRPL36, MRPL40, MRPL41, MRPL44, MRPL48, MRPL51, MRPL53, MRPL9, MRPS10, MRPS12, MRPS14, MRPS18B, MRPS18C, MRPS2, MRPS22, MRPS24, MRPS28, MRPS31, MRPS33, MRPS35, KGD4, MRPS7, MRRF, IRAG1, MS4A1, MS4A4A, MS4A5, MS4A7, MSH5, MSI2, MSL2, MSL3, MSN, MT1B, MT1DP, MT2A, MTA2, MTA3, MTAP, MTCH2, MTDH, MTERF1, MTF2, MTFMT, MTFP1, MTHFR, MTIF2, MTIF3, TESMIN, MTM1, MTMR12, MTMR2, MTMR4, MTOR, MTPN, MTRF1L, MTRR, MTX3, MUC13, MUC15, MUSK, MXD1, MXI1, MXRA7, MYADM, MYB, MYC, MYCBP2, MYCBPAP, MYD88, MYH11, MYH2, MYH9, MYL12A, MYL2, MYL6B, MYLIP, MYL11, MYNN, MYO19, MYO1E, MYO1G, MYO9A, MYOM2, MYOT, MYOZ2, MZB1, MZF1, N4BP1, N4BP2L2, NAA15, NAA16, NAA30, NAA35, NAALAD2, NAB1, NAB2, NACC1, NADSYN1, NAGK, NAMPT, NANOS1, NAP1L1, NAPSA, NARF, ICE2, NAT10, NAT2, NAV1, NBN, NBPF11, NBR1, NCDN, NCF2, NCF4, NCKAP1, NCKAP1L, NCLN, NCOA3, NCOA5, NCOR1, FBXL19-AS1, NCSTN, NDC80, NDE1, NDEL1, NDFIP2, NSMCE3, NDP, NDRG4, NDUFA11, COXFA4, NDUFA9, NDUFAB1, NDUFAF1, NDUFAF3, NDUFB6, NDUFB8, NDUFB9, NDUFC1, NDUFS2, NDUFS3, NDUFS4, NDUFS5, NDUFS6, NDUFV2, NDUFV3, NEDD4L, NEDD9, NEGR1, NEIL1, NEIL2, NEK1, NEK3, NEK4, NEK8, NEK9, NEMF, NEO1, NETO2, NEURL2, NEURL4, NEUROD1, NFAT5, NFE2L2, NFIA, NFIB, NFIL3, NFKB1, NFKB2, NFKBIA, NFKBIB, NFKBIE, NFKBIL1, NFKBIZ, NFYA, NFYB, NFYC, NGLY1, NGRN, NHLRC2, NHLRC3, NICN1, NID1, NIN, NIPA2, NIPAL1, NIPAL3, NIPSNAP3A, NKIRAS2, NKTR, NKX6-3, NLK, NME1, NME6, NMI, NMNAT3, NMRAL1, NOC3L, NOD1, NOL10, NOP10, NOSIP, NOXO1, NPAS2, NPAS3, NPAT, NPC1L1, NPC2, NPDC1, NPFF, NPTN, NPY1R, NQO2, NR2C1, NR2C2, NR2E1, NR2F6, NR3C1, NR3C2, NR4A2, NR4A3, NRAP, NRAS, NRBF2, NRDC, NRL, NSDHL, NSUN5, NSUN6, NT5C3A, NT5E, NTM, NTRK3, NTSR2, NUBPL, NUCB1, NUCKS1, NUDC, NUDCD2, NUDT15, NUDT17, NUDT2, NUDT21, NUDT3, NUDT4, NUDT5, NUFIP2, NUMB, NUP153, NUP155, NUP205, NUP214, NUP35, NUP50, NUP54, NUP62, NUP93, NUP98, NUP58, NUSAP1, NVL, NXF3, NXNL1, NXPH2, NXT1, OAS1, OAZ1, OAZ3, NABP1, NABP2, OCIAD1, ODC1, OGDHL, OGT, OIP5, OIT3, OLIG1, OMA1, OMG, ONECUT1, OPN5, OR10G2, OR10K1, OR13C4, OR1N1, OR2A12, OR2AK2, OR2C3, OR2T6, OR4B1, OR4K1, OR4L1, OR51B5, OR51B6, OR51F2, OR51L1, OR51Q1, OR51V1, OR52N5, OR56A3, OR56B4, OR5B3, OR5D13, OR5F1, OR5H6, OR5I1, OR5J2, OR5T1, OR6X1, OR6Y1, OR8H1, OR8H3, OR8U1, OR9K2, OR9Q2, ORC2, ORC6, ORMDL1, OSBP, OSBPL1A, OSBPL3, OSGEPL1, OSTC, OSTF1, OSTM1, OTOA, OTOGL, OTUD4, OTUD6B, OTX1, OVOL1, OXA1L, OXCT1, OXGR1, OXR1, OXT, P2RX3, P2RX5, P2RY1, P2RY12, P2RY13, P2RY14, P2RY8, P4HA1, PA2G4, PABPN1, PACS1, PADI3, PAFAH1B1, PAFAH1B2, PAFAH1B3, PAFAH2, PAICS, PAIP1, PAK2, PAK3, PAK4, PALB2, PALM, PAN2, PANK2, PANX1, PANX3, PAOX, PAPLN, PAPSS1, PAQR3, PARD3B, PARK7, PARP1, PARP11, PARP2, PARP4, PARP8, PARS2, PARVB, PAWR, PAX5, PAX6, PBK, PBLD, PBX3, PBXIP1, PCBP1, PCBP2, PCDH9, PCDHB5, PCDHGA12, PCDHGB4, PCDHGB7, PCDHGC5, PCF11, PCGF1, PCGF6, PCID2, PCK2, PCM1, PCNP, PCSK4, PCSK6, PDC, PDCD1LG2, PDCD4, PDCD5, PDCD6IP, PDCD7, PDCL3, PDE2A, PDE3B, PDE4DIP, PDE6D, PDE6H, PDE8A, PDF, PDGFD, PDGFRA, PDHA1, PDHX, PDIA4, PDIA6, PDIK1L, PDLIM1, PDLIM5, PDP1, PDPK1, PDXP, PEA15, PECR, PELO, PELP1, PEMT, PENK, PER1, PES1, GATB, PEX11G, PEX12, PEX14, PEX2, PEX3, PEX5, PEX5L, PEX6, PEX7, PFDN1, PFDN2, PFDN4, PFDN6, PFKFB3, PFKFB4, PFN1, PFN4, PGGT1B, PGM2L1, PGR, PHACTR1, PHC3, PHEX, PHF10, PHF11, PHF12, PHF13, PHF14, JADE2, PHF19, PHF20L1, PHF23, PHF5A, PHF6, PHF7, PHF8, PHGDH, PHIP, PHKB, PHOSPHO2, PHRF1, PHTF2, PI4KB, PIAS2, PIGF, PIGK, PIGL, PIGM, PIGN, PIGP, PIGS, PIGV, PIGW, PIGY, PIH1D1, PIK3C3, PIK3CD, PIK3CG, PIK3R4, PIKFYVE, PIM2, PIM3, PIN4, PIP4K2A, PIP4K2B, PITPNB, PITPNC1, PITRM1, PITX2, PITX3, PJA1, PKD2L1, PKDREJ, PKIB, PKN3, PLA2G1B, PLA2G6, PLAA, PLAC8, PLAU, PLAUR, PLCB2, PLCD3, PLCG1, PLCG2, PLCL1, PLD4, BLOC1S6, PLEK, PLEKHA3, PLEKHA7, PLEKHA8, PLEKHA8P1, PLEKHF2, PLEKHG2, PLEKHH3, PLK2, PLK4, PLXDC1, PLXNB1, PLXNC1, PM20D2, PMAIP1, PMS1, PMVK, PNKP, PNLDC1, PNN, PNOC, PNPLA4, PNPLA6, PNPLA8, PNPT1, PNRC1, POC1B, POC5, POGZ, POLA2, POLB, POLD1, POLD3, POLD4, POLDIP3, POLE3, POLG, POLG2, POLH, POLI, POLK, POLQ, POLR1A, POLR1D, POLR2A, POLR2C, POLR2I, POLR3B, POLR3GL, POP1, POPDC3, POTEA, POU2AF1, POU2F1, POU3F2, POU4F2, PPA1, PPA2, PLPP1, PPARD, PPAT, PPBP, PPCDC, PPCS, PPFIBP2, PPHLN1, PPIB, PPIG, PPIH, PPIL1, PPIL3, PPIP5K2, PPM1A, PPM1B, PPM1D, PPM1J, PPME1, PPP1CB, PPP1CC, PPP1R10, PPP1R11, PPP1R12A, PPP1R12B, PPP1R15B, PPP1R3C, PPP1R3D, PPP1R9B, PPP2CA, PPP2CB, PPP2R1A, PPP2R2A, PPP2R3B, PPP2R5C, PPP2R5D, PPP3CA, PPP3CB, PPP3CC, PPP3R1, PPP4C, PPP4R1L, PPRC1, PPWD1, SLC66A3, PRAC1, PRC1, PRCC, PRDM1, PRDM10, PRDM15, PRDM2, PRDX5, PREPL, PRH2, PRIM1, PRIM2, PRKAA1, PRKACB, PRKACG, PRKAR1A, PRKCSH, PRKRIP1, THAP12, PRKX, PRMT1, PRMT5, PRMT6, PRNT, PROCA1, PROM1, PROM2, PROS1, PROX1, PRPF31, PRPF38B, PRPF39, PRPF40B, PRP4K, PRPS1, PRPSAP1, PRR14, PRR14L, PRR7, PRRG2, PRSS12, PRSS3, PSD3, PSENEN, PSMA1, PSMA3, PSMB1, PSMB10, PSMB4, PSMB7, PSMC1, PSMC2, PSMC3, PSMC3IP, PSMD11, PSMD12, PSMD13, PSMD14, PSMD3, PSMD7, PSMD9, PSME4, PSMG1, PSPC1, PSRC1, PTBP1, PTCD3, PTCH1, PTDSS1, PTEN, PTER, PTGER2, PTGES3, PTH1R, PTK2, PTK2B, PTMA, PTMS, PTOV1, PTP4A1, HACD2, PTPN1, PTPN13, PTPN2, PTPN21, PTPN22, PTPN23, PTPN4, PTPN6, PTPRA, PTPRB, PTPRC, PTPRCAP, PTPRE, PTPRG, PTPRT, PTTG1, PTX3, PURG, PUSL1, PVRIG, NECTIN1, NECTIN3, PXDNL, PYGO2, PZP, QKI, QRICH1, QSOX2, RAB11B, RAB12, RAB13, RAB1B, RAB27A, RAB2A, RAB2B, RAB30, RAB33A, RAB33B, RAB35, RAB3A, RAB3GAP2, RAB40B, RAB43, RAB4B, RAB5A, RAB5B, RAB7B, RAB29, RAB8B, RABEPK, RABGAP1, RABGAP1L, RABGGTB, RAC1, RAC2, RAD1, RAD17, RAD18, RAD21, RAD50, RAD51, RAD51AP1, RAD51B, RAD51D, RAG1, MOK, RALBP1, RALGPS2, RALY, RANBP9, RANGAP1, RAP2A, RAP2B, RAP2C, RAPGEF6, RARA, RARB, RASA2, RASAL2, RASGEF1B, RASIP1, RASL11A, RASSF1, RASSF3, RASSF5, RASSF6, RAVER1, RB1, RB1CC1, RBBP4, RBBP5, RBBP6, RBBP7, RBL2, RBM15, RBM15B, RBM17, RBM25, RBM33, RBM38, RBM39, RBM4, RBM43, RBM45, RBM47, RBM4B, RBM8A, RBMS1, RBP2, RBPJ, RBPJL, RBPMS, RBX1, RC3H1, RCOR1, RCOR3, RDH10, RDM1, RDX, RECQL5, REL, REPIN1, RERG, REV1, REV3L, REXO1, REXO2, RFC2, RFC3, RFTN1, RFWD3, RFX1, RFX3, RFX5, RFXANK, RGMB, RGS1, RGS13, RGS16, RGS20, RGS8, RHAG, RHBDF2, RHBDL3, RHBG, RHCE, RHCG, RHEBL1, RHOF, RHOH, RHOQ, RHOU, RIC8B, RICTOR, RILPL1, RIOK1, RIOK2, RIPK2, RIT2, RNASE4, RNASEH2B, RNASET2, RND1, RNF10, RNF103, RNF11, RNF111, RNF138, RNF14, RNF144B, RNF145, RNF146, RNF149, RNF166, RNF167, RNF168, RNF170, RNF180, RNF182, RNF19B, RNF2, RNF207, RNF216, RNF32, RNF41, RNF43, RNF5, RNF6, RNF7, RNH1, MRM3, RNPS1, ROBO1, ROCK1, ROM1, ROPN1L, ROR1, ROR2, RORA, RP2, RPA2, RPA4, RPAIN, RPL10A, RPL13A, RPL15, RPL19, RPL21, RPL22, RPL23, RPL24, RPL27A, RPL28, RPL29, RPL3, RPL36A, RPL37, RPL41, RPL6, RPL7, RPL9, RPLP1, RPLP2, RPP25, RPRD1A, RPRD2, RPS13, RPS14, RPS15A, RPS16, RPS18, RPS20, RPS21, RPS23, RPS26, RPS27, RPS27L, RPS29, RPS6, RPS6KA2, RPS6KA5, RPS6KC1, RPS7, RPSA, RPUSD4, RRAGB, RRAGC, RRAGD, RRAS, RRAS2, RRM2, RRM2B, RSBN1, RSF1, RSL1D1, RSPRY1, RSRC1, RSRC2, RTCA, RTEL1, RTN1, RTN4, RTTN, RUFY1, RUFY2, RUNX1, RUNX3, RWDD1, RXFP3, RXFP4, RYBP, S100B, SACM1L, SALL4, SAMD1, SAMHD1, SAMM50, SAMSN1, SAP130, SAP30, SART3, SAT1, SATB2, SAV1, SBF2, MSMO1, SC5D, SCAF1, SCAMP3, SCAMP4, SCAMP5, SCAND1, SCAND2P, SCARB1, SCARB2, SCARNA1, SCARNA13, SCFD2, SCGB1D1, SCLY, SCN1B, SCO1, SCPEP1, SCRG1, SCRN1, SCYL3, SDCBP, SDCCAG8, SDF2, SDHA, SDHAF2, CAVIN2, SEC11A, SEC11C, SEC14L1, SEC14L2, SEC22B, SEC23B, SEC23IP, SEC24B, SEC24C, SEC31A, SEC61G, SEC62, SECISBP2, SECISBP2L, SEL1L, SEL1L3, SELL, SELPLG, SELENOT, SEMA4A, SEMA6A, SEMA7A, SENP1, SENP6, SENP7, SENP8, SEPHS1, SEPHS2, SEPTIN2, SEPTIN6, SEPTIN7, SERBP1, SERINC4, SERP1, SERPINB11, SERPINB2, SERPINB3, SERPINB8, SERTAD2, SERTAD3, SERTAD4, SESN1, SESN3, SET, SETD1A, SETD2, SETD7, KMT5A, SETDB2, SETX, SF1, SF3B1, SF3B4, SF3B5, SFI1, SFMBT1, SFSWAP, SFT2D3, SFXN1, SGCE, SGK1, SGO1, SGO2, SGPP1, SH2B3, SH2D3C, SH2D4B, SH3BP5L, SH3GL1, SH3RF1, SH3TC2, SHB, SHC1, SHCBP1, SHKBP1, SHMT1, SHQ1, SHROOM2, SIAH1, SIAH2, SIDT1, SIDT2, SIK2, SIK3, SIM1, SIN3A, GEMIN2, SIPA1L3, SIRT1, SIRT2, SIRT5, SIT1, SIVA1, SIX1, SKAP2, SKIL, MTREX, SLA, SLAMF6, SLC11A2, SLC12A1, SLC15A3, SLC15A4, SLC16A10, SLC16A14, SLC16A6, SLC17A3, SLC17A6, SLC18A2, SLC19A2, SLC1A3, SLC1A6, SLC22A1, SLC22A15, SLC22A17, SLC23A2, SLC23A3, SLC25A1, SLC25A12, SLC25A19, SLC25A25, SLC25A28, SLC25A3, SLC25A30, SLC25A32, SLC25A33, SLC25A37, SLC25A5, SLC25A6, SLC26A1, SLC26A10P, SLC26A2, SLC26A4, SLC27A1, SLC27A3, SLC28A3, SLC2A2, SLC2A5, SLC2A9, SLC30A4, SLC30A7, SLC30A8, SLC31A1, SLC31A2, SLC33A1, SLC35A1, SLC35A2, SLC35A5, SLC35B3, SLC35D1, SLC35D3, SLC35E1, SLC35E3, SLC35F3, SLC35F5, SLC36A1, SLC36A4, SLC38A1, SLC38A2, SLC38A3, SLC38A5, SLC38A9, SLC39A1, SLC39A10, SLC39A6, SLC39A8, SLC3A2, SLC44A3, SLC44A4, SLC48A1, SLC4A11, SLC4A7, SLC5A12, SLC5A5, SLC6A16, SLC6A4, SLC6A8, SLC7A8, SLC8A2, SLC9C2, SLCO3A1, SLFN11, SLFN12, SLFNL1, SLIT3, SLITRK3, SLK, SLTM, SLU7, SMAD2, SMAD4, SMAD5, SMAD7, SMAGP, SMAP1, SMAP2, SMARCAL1, SMARCB1, SMARCC1, SMARCD2, SMARCE1, SMC1B, SMC2, SMC3, SMC6, MIEF2, SMCR8, PPP4R3A, PPP4R3B, SMNDC1, SMPD1, SMU1, SMYD5, SNAP23, SNAP29, SNAPC1, SNAPC2, SNAPC5, SND1, SNF8, SNORA28, SNORA29, SNORA37, SNORA40, SNORA48, SNORA52, SNORA55, SNORA70, SNORA7B, SNORD117, SNORD12C, SNORD22, SNORD24, SNORD25, SNORD32A, SNORD35B, SNORD37, SNORD45C, SNORD49B, SNORD84, SNORD97, SNRNP200, SNRNP35, SNRNP70, SNRPA, SNRPC, SNRPD1, SNRPD3, SNTB1, SNTB2, SNTG2, SNX10, SNX11, SNX12, SNX13, SNX16, SNX17, SNX22, SNX25, SNX27, SNX33, SNX7, SOCS2, SOCS4, SON, SORBS2, SORL1, SORT1, SOS1, SOX12, SOX13, SOX18, SOX2, SOX5, SP1, SP110, SP140, SP2, SP4, SPA17, SPAG17, SPAG7, SPAG9, SPAM1, SPATA18, SPATA22, SPATA2L, AFG2A, AFG2B, SPATS2, SPC25, SPCS3, SPDEF, SPDYA, SPECC1L, SPEN, SPG11, SPART, SPG21, SPG7, SPHK1, SPIN1, SPIN4, SPINT2, SPO11, SPOP, SPPL2A, SPRED1, SPRED2, SPRR1B, SPRY1, SPRY4, SPSB2, SPTBN1, SPTBN2, SPTLC2, SQLE, SRBD1, SRC, SREBF1, SREK1, SREK1IP1, SRFBP1, SRGN, SRI, SRM, SRP68, SRP9, SRPK1, SRPK2, SRPRA, SRR, SRRM2, SRRT, SRSF1, SRSF2, SRSF3, SRSF5, SRSF7, SRXN1, SS18, SS18L1, SSBP2, SSBP3, SSH2, SSR4, SSRP1, SSX2IP, ST18, ST3GAL1, ST3GAL5, ST6GAL1, ST8SIA2, ST8SIA4, ST8SIA6, STAC3, STAG2, STAM2, STAMBP, STAMBPL1, STAP1, STAP2, STARD3, STARD3NL, STARD6, STAT1, STAT2, STAT3, STAT5A, STAU2, STEAP3, STEAP4, STIL, STIM1, STIM2, STIP1, STK10, STK17B, STK24, STK38L, STK39, STK4, STK40, STMN1, STMN2, STMN3, STOML3, STOX1, STRADA, STRAP, STRN, STT3B, STX11, STX16, STX18, STX4, STX6, STX7, STX8, STXBP3, STXBP4, STYK1, SUB1, SUCLG1, SUCLG2, SUCNR1, SUDS3, SUFU, SULF1, SULT2A1, SUMO2, SUN2, SUPT16H, SUPT3H, SUPT5H, SUPT6H, SUPV3L1, SUSD3, KMT5B, SV2B, SWAP70, SYF2, SYK, SYNE2, SYNGAP1, SYNGR3, SYNJ1, SYNJ2, SYNRG, SYP, SYPL1, SYT9, SYTL3, SYVN1, TBXT, TAAR1, TAAR5, TAAR6, TAB2, TACC3, TACR1, TADA1, TADA3, TAF1L, TAF6L, TAF8, TAF9, TAGAP, TAL2, TANK, TAOK3, TAP1, TARBP2, TARS1, TARS3, TAS2R20, TAS2R38, TAT, TATDN1, TATDN2, TAX1BP1, TBC1D1, TBC1D10A, TBC1D10B, TBC1D15, TBC1D16, TBC1D17, TBC1D19, TBC1D22A, TBC1D4, TBC1D8B, TBCC, TBCK, TBL1XR1, TBR1, FYRD1, TC2N, TCEA1, TCEA2, ELOC, ELOA, TCERG1, TCF12, TCF19, TCF3, TCF4, TCF7, TCF7L2, TCHHL1, TCL1A, TCL6, TCP1, TCP11L1, TCP11L2, TDP1, TDP2, TDRD1, TDRD3, TDRD5, TDRD7, TEAD1, TEAD3, TECPR1, TECR, TECTA, TERF2, TERF2IP, TES, TESC, TESK1, TESK2, TET1, TEX11, TFAP4, TFB1M, TFDP2, TFEB, TGFBR1, TGFBR2, TGFBRAP1, TGIF1, THAP1, THAP2, THAP5, THAP8, THAP9, THBD, THEM4, THRAP3, THUMPD1, TIAL1, TIFA, TIGIT, TIMELESS, TIMM10, TIMM22, TIMM44, TIMM9, TIPARP, TIRAP, TJP1, TK2, TKTL2, TLE3, TLE4, TLK1, TLL2, TLN1, TLN2, TLR1, TLR10, TLR6, TLR7, TLR8, TLR9, TLX2, TM2D1, TM2D3, TM4SF1, TM4SF18, TM6SF2, TM7SF2, TM7SF3, TM9SF2, TM9SF4, TMBIM4, TMC4, TMCC1, TMCC3, TMCO5A, TMED1, TMED10, TMED2, TMED4, TMED5, TMED8, TMEM102, SLC38A12, TMEM106B, TMEM106C, TMEM109, STIMATE, TMEM117, TMEM126B, TMEM128, TLCD5, TMEM139, TMEM141, CATSPERD, TMEM14A, TMEM151A, TMEM154, TMEM156, TMEM175, CNEP1R1, FAABTP, NEMP1, TMEM25, CLTRN, CDC50A, TMEM31, TMEM37, TMEM38A, TMEM38B, TMEM39A, TMEM43, NDC1, PIP4P2, TMEM59, TMEM60, TMEM62, SARAF, TMEM68, TMEM69, TMEM70, TMEM79, TMEM80, TMEM87A, TMEM87B, PGAP6, EMC6, KRT10-AS1, TMF1, TMOD2, TMOD3, TMOD4, TMPO, TMPRSS12, TMPRSS3, TMSB10, TMSB4Y, TMTC2, TMX1, TMX2, TMX3, TMX4, TNC, TNF, TNFAIP3, TNFAIP8, TIPE2, TNFRSF10B, TNFRSF10D, TNFRSF11B, TNFRSF17, TNFRSF1B, TNFRSF9, TNFSF10, TNFSF4, TNFSF8, TNIK, TNKS, TNKS2, TNPO1, TNPO3, TNRC6B, TNRC6C, TOB2, TOE1, TOLLIP, TOM1, TOM1L2, TOMM22, TOMM34, TOMM70, TONSL, TOP2A, TOP2B, TOP3A, TOPORS, TOR1AIP1, TOR1AIP2, TOR3A, TOX, TP53, TP53BP1, TP53INP1, TP53INP2, TP53TG1, TP73, TPD52, TPD52L3, TPM3, TPM4, TPP2, TPR, TPRG1L, TPRKB, TPT1, TPX2, TRA2A, TRA2B, TRABD, TRADD, TRAF1, IFT54, TRAF3IP3, TRAFD1, TRAK2, TRAM1L1, TRAPPC3, TRAPPC4, TRAPPC6A, TRAPPC6B, TRIB2, TRIM11, TRIM13, TRIM14, TRIM2, TRIM22, TRIM24, TRIM25, TRIM26, TRIM38, TRIM41, TRIM44, TRIM58, TRIM61, TRIM69, TRIML1, TRIP10, TRIP11, TRIP12, TRMT112, TYW2, TRMU, TRPM2, TRRAP, PRSS3P2, TSC1, TSC22D2, TSC22D3, TSFM, TSHB, TSPAN12, TSPAN14, TSPAN33, TSPAN5, TSPAN6, TSPY1, TSPY2, TSPYL1, TSSC4, TSSK3, GFUS, TTC13, TTC14, TTC17, TTC21A, TTC23, ODAD4, EMC2, SKIC3, TTC7A, TTC9C, TTF1, TTI1, TUBA1A, TUBA1C, TUBA8, TUBB, TUBE1, TUBGCP2, TUBGCP5, TULP2, TUT1, TWF1, TXNDC9, TXNIP, TXNL4B, TXNRD1, TYMP, TYSND1, U2AF2, UAP1, UBA1, UBA2, UBA5, UBA6, UBAC2, UBAP2, UBASH3A, UBB, UBC, UBE2B, UBE2C, UBE2D3, UBE2D4, UBE2E2, UBE2E3, UBE2G1, UBE2H, UBE2I, UBE2J1, UBE2K, UBE2L3, UBE2M, UBE2N, UBE2Q1, UBE2R2, UBE2T, UBE2V1, UBE2V2, UBE2W, UBE3A, UBE4B, UBL3, UBP1, UBQLN1, UBQLN2, UBR1, UBTF, UBXN1, UBXN4, UBXN8, UCHL3, UCP1, UCP2, UEVLD, UFC1, UFD1, UFM1, UFSP2, UGCG, UGDH, UGGT1, UGP2, UHRF2, UIMC1, ULBP1, UNC5CL, UNC93B1, UPF2, UPP1, UQCR11, UQCRC2, UQCRH, USE1, USF1, USO1, USP1, USP10, USP12, USP15, USP16, USP25, USP3, USP36, USP38, USP44, USP48, USP5, USP7, USPL1, UTP11, UTP14A, UTP18, UTRN, UTY, UVRAG, UXS1, VAMP7, VANGL1, VASP, VAV3, VBP1, VCAN, VCPIP1, VDAC3, VEZF1, VGLL4, VIM, VMP1, VN1R1, VN1R17P, VNN1, VNN2, VNN3P, VOPP1, DCAF1, VPS11, VPS13B, VPS13C, VPS18, VPS25, VPS26A, VPS29, VPS33B, VPS35, VPS37B, VPS52, VPS54, VRK1, VRK2, VRK3, VSIG4, VTI1A, WAPL, WASF1, WASF2, WDPCP, WDR1, WDR13, CFAP52, WDR17, WDR3, WDR36, WDR37, WDR4, WDR41, WDR44, WDR48, WDR53, WDR5B, WDR6, WDR73, WDR74, WDR75, WDR76, WRAP73, WDR81, WDR90, WDSUB1, WEE1, NSD3, PYM1, WIPF1, WIPF2, WNK1, WNT2B, WNT8A, WSB2, WT1, WTAP, XBP1, XIAP, XKR3, XKRX, XPO5, XRCC2, XRCC4, XRN1, XRN2, XYLT1, YARS2, YDJC, YEATS2, YES1, YIF1A, YIPF6, YME1L1, YOD1, YPEL1, YPEL3, YPEL5, YTHDF3, YWHAE, YWHAQ, YWHAZ, YY1, YY1AP1, ZBP1, ZBTB1, ZBTB11, ZBTB20, ZBTB22, ZBTB26, ZBTB33, ZBTB37, ZBTB4, ZBTB40, ZBTB41, ZBTB44, ZBTB45, ZBTB5, ZBTB6, ZBTB8A, TSLIG1, ZC3H10, ZC3H11A, ZC3H13, ZC3H14, ZC3H15, ZC3H7A, ZC3H7B, ZC3HAV1, TUT4, ZCCHC3, TUT7, ZCWPW1, ZDHHC16, ZDHHC21, ZDHHC5, ZDHHC6, ZDHHC8BP, ZEB2, ZER1, ZFAND1, ZFAND5, ZFAND6, ZFAT, ZFC3H1, ZNF106, ZFP3, ZFP30, ZFP36, ZFP36L1, ZFP36L2, ZFP82, ZFP91, ZFR, ZFX, ZFY, ZFYVE19, RBSN, ZFYVE26, ZIK1, ZKSCAN2, ZKSCAN4, ZKSCAN5, ZMPSTE24, ZMYM2, ZMYM3, ZMYM4, ZMYM6, ZMYND12, ZMYND8, ZNF107, ZNF133, ZNF141, ZNF143, ZNF148, ZNF154, ZNF157, ZNF16, ZNF160, ZKSCAN7, ZNF175, ZNF181, ZKSCAN8, ZNF197, ZNF2, ZNF207, ZNF213, ZNF215, ZNF217, ZNF219, ZNF224, ZNF227, ZNF229, ZNF230, ZNF235, ZNF236, ZBTB18, ZNF250, ZNF267, ZNF268, ZNF271P, ZNF274, ZNF276, ZNF280C, ZNF281, ZNF287, ZNF3, ZNF30, ZNF300, ZNF302, ZNF304, ZNF311, ZNF317, ZNF319, ZSCAN31, NOAZFP, ZNF331, ZNF335, ZNF33B, ZNF34, ZNF347, ZNF35, ZNF384, ZNF385D, ZNF394, ZNF397, ZNF398, ZNF408, ZNF410, ZNF416, ZNF420, ZNF423, ZNF426, ZNF432, ZNF436, ZNF451, ZNF460, ZNF473, ZNF485, ZNF502, ZNF503, ZNF507, ZNF514, ZNF528, ZNF529, ZNF532, ZNF548, ZNF549, ZNF550, ZNF555, ZNF561, ZNF572, ZNF575, ZNF576, ZNF580, ZNF582, ZNF585A, ZNF606, ZNF608, ZNF610, ZNF613, ZNF619, ZNF628, ZNF639, CBLL2, ZNF646, ZNF652, ZNF655, ZNF665, ZNF668, ZNF669, ZNF684, ZNF687, ZNF688, ZNF691, ZNF701, ZNF703, ZNF706, ZNF709, ZNF74, ZNF767P, ZNF77, ZNF775, ZNF790, ZNF791, ZNF821, ZNF827, ZNF83, ZNF84, ZNHIT2, ZNRF1, ZNRF2, ZPBP2, ZRANB2, ZRANB3, ZSCAN16, ZZZ3

Set: BCL6 CHIPSEQ BASSO ALL
